nuclear-transcribed mRNA catabolic process, deadenylation-dependent decay
Bos taurus, Gene Ontology annotations

A major pathway of degradation of nuclear-transcribed mRNAs that proceeds through a series of ordered steps that includes poly(A) tail shortening and that can regulate mRNA stability.

Identifier: GO:0000288
Synonyms: deadenylation-dependent mRNA decay; mRNA breakdown, deadenylation-dependent decay; mRNA catabolic process, deadenylation-dependent; mRNA catabolic process, deadenylylation-dependent; mRNA catabolism, deadenylation-dependent; mRNA catabolism, deadenylylation-dependent
Parent terms: is a nuclear-transcribed mRNA catabolic process; is a mRNA destabilization
Child terms with annotated genes: nuclear-transcribed mRNA poly(A) tail shortening (11); deadenylation-dependent decapping of nuclear-transcribed mRNA (8)
Aspect: biological process
Evidence codes: IBA biological aspect of ancestor; IEA electronic annotation

Genes annotated directly (4):
- CNOT1 (CCR4-NOT transcription complex subunit 1): involved in, IBA
- CNOT7 (CCR4-NOT transcription complex subunit 7): involved in, IBA
- PABPN1L (PABPN1 like, cytoplasmic): involved in, IBA
- RC3H1 (ring finger and CCCH-type domains 1): involved in, IBA; IEA

Genes annotated directly: involved in, IEA (5):
RC3H2, PAN3, PAN2, PDE12, ZFP36

Further genes annotated to more specific terms (13):
- CNOT3 (CCR4-NOT transcription complex subunit 3)
- PATL2 (PAT1 homolog 2)
- DCP1B (decapping mRNA 1B)
- SAMD4B (sterile alpha motif domain containing 4B)
- DCP2 (decapping mRNA 2)
- DCPS (decapping enzyme, scavenger)
- PARN (poly(A)-specific ribonuclease)
- ZFP36L2 (ZFP36 ring finger protein like 2)
- PNLDC1 (PARN like ribonuclease domain containing exonuclease 1)
- DCP1A (decapping mRNA 1A)
- CNOT9 (CCR4-NOT transcription complex subunit 9)
- PATL1 (PAT1 homolog 1, processing body mRNA decay factor)
- LSM1 (LSM1 homolog, mRNA degradation associated)
